Organism: Rattus norvegicus
Source: Gene Ontology annotations
Aspect: biological process
Evidence codes: ISO sequence orthology

Genes annotated directly (1):
- Phox2b (paired-like homeobox 2b): involved in, ISO

GO term: medullary reticular formation development
The process whose specific outcome is the progression of the medullary reticular formation over time, from its formation to the mature structure. The medullary reticular formation is a series of brain nuclei located in the medulla oblongata.
Identifier: GO:0021723
Parent terms: is a animal gross anatomical part developmental process; part of medulla oblongata development
